Set: Whole_plant
Species: Homo sapiens
Database: Enrichr library Jensen TISSUES
Set type: genes or proteins expressed in a tissue or cell type
Resource: http://tissues.jensenlab.org/

Genes (44):
- ACE (angiotensin I converting enzyme)
- ARPP21 (cAMP regulated phosphoprotein 21)
- BACE1 (beta-secretase 1)
- CA2 (carbonic anhydrase 2)
- CALR (calreticulin)
- CDIPT (CDP-diacylglycerol--inositol 3-phosphatidyltransferase)
- CR1 (complement C3b/C4b receptor 1 (Knops blood group))
- CTSB (cathepsin B)
- DAND5 (DAN domain BMP antagonist family member 5)
- DNTT (DNA nucleotidylexotransferase)
- EGF (epidermal growth factor)
- ESR2 (estrogen receptor 2)
- F9 (coagulation factor IX)
- FN1 (fibronectin 1)
- FOXL2 (forkhead box L2)
- GTPBP4 (GTP binding protein 4)
- HHEX (hematopoietically expressed homeobox)
- HSPA4 (heat shock protein family A (Hsp70) member 4)
- HSPD1 (heat shock protein family D (Hsp60) member 1)
- IFNG (interferon gamma)
- IL10 (interleukin 10)
- IL4 (interleukin 4)
- ITGA2 (integrin subunit alpha 2)
- ITGB1 (integrin subunit beta 1)
- IVL (involucrin)
- KDR (kinase insert domain receptor)
- KLHL27 (kelch like family member 27)
- LBR (lamin B receptor)
- LGALS4 (galectin 4)
- MITF (melanocyte inducing transcription factor)
- MPO (myeloperoxidase)
- MT-CO1 (mitochondrially encoded cytochrome c oxidase I)
- NOG (noggin)
- ODC1 (ornithine decarboxylase 1)
- PHEX (phosphate regulating endopeptidase X-linked)
- PTGS1 (prostaglandin-endoperoxide synthase 1)
- PVR (PVR cell adhesion molecule)
- RHO (rhodopsin)
- SELL (selectin L)
- SERPINB6 (serpin family B member 6)
- SNAI2 (snail family transcriptional repressor 2)
- SPEG (striated muscle enriched protein kinase)
- SRC (SRC proto-oncogene, non-receptor tyrosine kinase)
- TOP1 (DNA topoisomerase I)
